Gene group: Slc24 family of potassium-dependent sodium/calcium exchangers (SLC24)
Species: Drosophila melanogaster
Database: FlyBase gene groups
Identifier: FBgg0000673
Parent terms: subgroup of Transmembrane carrier proteins (SLC)

Members (5):
CG1090 CG17167 zyd Nckx30C CG12061
